Organism: Homo sapiens
Source: Human Phenotype Ontology gene annotations

Genes with this phenotype in their diseases (13):
- ACVR1 (activin A receptor type 1): Fibrodysplasia ossificans progressiva (ORPHA:337, frequent)
- BSCL2 (BSCL2 lipid droplet biogenesis associated, seipin): Autosomal dominant spastic paraplegia type 17 (ORPHA:100998, occasional)
- COL2A1 (collagen type II alpha 1 chain): avascular necrosis of femoral head, primary, 1 (OMIM:608805, 1/1); Familial avascular necrosis of femoral head (ORPHA:86820, frequent); Spondyloepiphyseal dysplasia congenita (ORPHA:94068, frequent)
- HNRNPA1 (heterogeneous nuclear ribonucleoprotein A1): Inclusion body myopathy with Paget disease of bone and frontotemporal dementia (ORPHA:52430, frequent)
- HNRNPA2B1 (heterogeneous nuclear ribonucleoprotein A2/B1): Inclusion body myopathy with Paget disease of bone and frontotemporal dementia (ORPHA:52430, frequent)
- HYAL1 (hyaluronidase 1): mucopolysaccharidosis type 9 (OMIM:601492, 1/3)
- LEMD3 (LEM domain containing 3): Isolated osteopoikilosis (ORPHA:166119, occasional)
- LMNA (lamin A/C): Hutchinson-Gilford progeria syndrome (ORPHA:740, occasional)
- MATN3 (matrilin 3): multiple epiphyseal dysplasia type 5 (OMIM:607078, 1/1)
- SLC13A1 (solute carrier family 13 member 1): hyposulfatemia with skeletal dysplasia (OMIM:621654, 1/1)
- TRPV4 (transient receptor potential cation channel subfamily V member 4): Familial avascular necrosis of femoral head (ORPHA:86820, frequent)
- VCP (valosin containing protein): inclusion body myopathy with Paget disease of bone and frontotemporal dementia type 1 (OMIM:167320); Inclusion body myopathy with Paget disease of bone and frontotemporal dementia (ORPHA:52430, frequent)
- ZMPSTE24 (zinc metallopeptidase STE24): Hutchinson-Gilford progeria syndrome (ORPHA:740, occasional)

Phenotype: Hip pain
An unpleasant sensation characterized by physical discomfort (such as pricking, throbbing, or aching) localized to the hip.
Identifier: HP:0030838
Parent terms: is a Pain
